Organism: Homo sapiens
Source: miEAA, GO Annotations indirect mature

microRNAs (78):
hsa-miR-4781-3p hsa-miR-646 hsa-miR-342-5p hsa-miR-6721-5p hsa-miR-6737-5p hsa-miR-491-5p hsa-miR-6766-5p hsa-miR-16-5p hsa-miR-589-3p hsa-miR-3689c hsa-miR-335-5p hsa-miR-6812-5p hsa-miR-4524b-5p hsa-miR-4472 hsa-miR-149-3p hsa-miR-6756-5p hsa-miR-6778-5p hsa-miR-4425 hsa-miR-3147 hsa-miR-6758-5p hsa-miR-4716-5p hsa-miR-15a-5p hsa-miR-608 hsa-miR-4524a-5p hsa-miR-3671
hsa-miR-6742-5p hsa-miR-103a-3p hsa-miR-6819-5p hsa-miR-6747-5p hsa-miR-4306 hsa-miR-1273h-5p hsa-miR-3942-5p hsa-miR-7106-5p hsa-miR-6883-5p hsa-miR-3151-5p hsa-miR-3689b-3p hsa-miR-197-3p hsa-miR-6779-5p hsa-miR-30b-3p hsa-miR-6838-5p hsa-miR-497-5p hsa-miR-4703-5p hsa-miR-562 hsa-miR-6799-5p hsa-miR-4651 hsa-miR-4784 hsa-miR-6785-5p hsa-miR-6856-5p hsa-miR-607 hsa-miR-3689a-3p
hsa-miR-195-5p hsa-miR-411-5p hsa-miR-6804-5p hsa-miR-6823-5p hsa-miR-134-3p hsa-miR-4751 hsa-miR-711 hsa-miR-6832-5p hsa-miR-4524a-3p hsa-miR-6796-5p hsa-miR-132-3p hsa-miR-6780a-5p hsa-miR-4644 hsa-miR-3150b-3p hsa-miR-4664-5p hsa-miR-4524b-3p hsa-miR-765 hsa-miR-15b-5p hsa-miR-7154-3p hsa-miR-3912-5p hsa-miR-5697 hsa-miR-1233-5p hsa-miR-424-5p hsa-miR-4728-5p hsa-miR-4447
hsa-miR-503-5p hsa-miR-6826-5p hsa-miR-185-5p

microRNA set: retinoic acid catabolic process (GO:0034653)
